LINC00278
Homo sapiens, Enrichr library lncHUB lncRNA Co-Expression

Set type: genes whose expression correlates most with the named gene across public RNA-seq samples
Resource: https://amp.pharm.mssm.edu/lnchub/

Genes (100):
- RPS4Y1 (ribosomal protein S4 Y-linked 1)
- NLGN4Y (neuroligin 4 Y-linked)
- TLR3 (toll like receptor 3)
- ARHGAP27 (Rho GTPase activating protein 27)
- CAST (calpastatin)
- MGAT1 (alpha-1,3-mannosyl-glycoprotein 2-beta-N-acetylglucosaminyltransferase)
- SLC44A3 (solute carrier family 44 member 3)
- ADAM10 (ADAM metallopeptidase domain 10)
- EVI2B (ecotropic viral integration site 2B)
- UPK2 (uroplakin 2)
- CYB5R4 (cytochrome b5 reductase 4)
- BST1 (bone marrow stromal cell antigen 1)
- PTK6 (protein tyrosine kinase 6)
- IRF5 (interferon regulatory factor 5)
- SNX31 (sorting nexin 31)
- TINAGL1 (tubulointerstitial nephritis antigen like 1)
- CRYBG2 (crystallin beta-gamma domain containing 2)
- HAVCR1 (hepatitis A virus cellular receptor 1)
- S100P (S100 calcium binding protein P)
- ACER2 (alkaline ceramidase 2)
- NDFIP2 (Nedd4 family interacting protein 2)
- DNM2 (dynamin 2)
- SLC60A2 (solute carrier family 60 member 2)
- ZFY (zinc finger protein Y-linked)
- PLEKHN1 (pleckstrin homology domain containing N1)
- RNF149 (ring finger protein 149)
- SIRPB2 (signal regulatory protein beta 2)
- TFEC (transcription factor EC)
- UGT2A3 (UDP glucuronosyltransferase family 2 member A3)
- FBXL5 (F-box and leucine rich repeat protein 5)
- NIPAL1 (NIPA like domain containing 1)
- CLEC12A (C-type lectin domain family 12 member A)
- ADIRF (adipogenesis regulatory factor)
- SNCG (synuclein gamma)
- PPARG (peroxisome proliferator activated receptor gamma)
- WASHC4 (WASH complex subunit 4)
- MXD1 (MAX dimerization protein 1)
- HPGD (15-hydroxyprostaglandin dehydrogenase)
- PRKY (protein kinase Y-linked (pseudogene))
- SIRPD (signal regulatory protein delta)
- PIK3CG (phosphatidylinositol-4,5-bisphosphate 3-kinase catalytic subunit gamma)
- SLC1A6 (solute carrier family 1 member 6)
- UTY (ubiquitously transcribed tetratricopeptide repeat containing, Y-linked)
- RALBP1 (ralA binding protein 1)
- GAPT (GRB2 binding adaptor protein, transmembrane)
- PTER (phosphotriesterase related)
- CXCR2 (C-X-C motif chemokine receptor 2)
- SKAP2 (src kinase associated phosphoprotein 2)
- PIM1 (Pim-1 proto-oncogene, serine/threonine kinase)
- TBL1Y (transducin beta like 1 Y-linked)
- TMEM40 (transmembrane protein 40)
- PLA2G2F (phospholipase A2 group IIF)
- VSIG2 (V-set and immunoglobulin domain containing 2)
- BIVM-ERCC5 (BIVM-ERCC5 readthrough)
- PDE10A (phosphodiesterase 10A)
- DOCK8 (dedicator of cytokinesis 8)
- USP9Y (ubiquitin specific peptidase 9 Y-linked)
- USP15 (ubiquitin specific peptidase 15)
- STN1 (STN1 subunit of CST complex)
- ODF4 (outer dense fiber of sperm tails 4)
- TRIM38 (tripartite motif containing 38)
- DDX3Y (DEAD-box helicase 3 Y-linked)
- TMSB4Y (thymosin beta 4 Y-linked)
- VPS26C (VPS26 endosomal protein sorting factor C)
- KDM5D (lysine demethylase 5D)
- GDPD3 (glycerophosphodiester phosphodiesterase domain containing 3)
- NCOA4 (nuclear receptor coactivator 4)
- SLK (STE20 like kinase)
- SPATA1 (spermatogenesis associated 1)
- EVPL (envoplakin)
- SRY (sex determining region Y)
- NCCRP1 (NCCRP1, F-box associated domain containing)
- ITSN2 (intersectin 2)
- ANKAR (ankyrin and armadillo repeat containing)
- TNFRSF21 (TNF receptor superfamily member 21)
- TRIM6-TRIM34 (TRIM6-TRIM34 readthrough)
- SOWAHB (sosondowah ankyrin repeat domain family member B)
- CD300LB (CD300 molecule like family member b)
- APAF1 (apoptotic peptidase activating factor 1)
- BKGD (beta-keto-L-gulonate decarboxylase)
- GCNT4 (glucosaminyl (N-acetyl) transferase 4)
- TMEM154 (transmembrane protein 154)
- PADI3 (peptidyl arginine deiminase 3)
- ZNF888 (zinc finger protein 888)
- GRHL3 (grainyhead like transcription factor 3)
- CAPNS2 (calpain small subunit 2)
- CCNDBP1 (cyclin D1 binding protein 1)
- EIF1AY (eukaryotic translation initiation factor 1A Y-linked)
- PAQR7 (progestin and adipoQ receptor family member 7)
- BTBD16 (BTB domain containing 16)
- TMBIM1 (transmembrane BAX inhibitor motif containing 1)
- RP2 (RP2 activator of ARL3 GTPase)
- ZNF816-ZNF321P (ZNF816-ZNF321P readthrough)
- SCNN1B (sodium channel epithelial 1 subunit beta)
- TAS2R41 (taste 2 receptor member 41)
- SLC16A12 (solute carrier family 16 member 12)
- RNF128 (ring finger protein 128)
- TET2 (tet methylcytosine dioxygenase 2)
- GAREM1 (GRB2 associated regulator of MAPK1 subtype 1)
- ZNF611 (zinc finger protein 611)
